Organism: Homo sapiens
Source: Gene Ontology annotations
Aspect: biological process
Evidence codes: IC inferred by curator; IDA direct assay; IEA electronic annotation; IMP mutant phenotype; ISS sequence or structural similarity; TAS traceable author statement

Genes annotated directly (12):
- IRAK4 (interleukin 1 receptor associated kinase 4): involved in, IMP PMID:19663824
- JAGN1 (jagunal vesicle mediated transporter 1): involved in, IEA
- IL6 (interleukin 6): involved in, TAS PMID:16034137
- ACE (angiotensin I converting enzyme): involved in, ISS
- SLC11A1 (solute carrier family 11 member 1): involved in, ISS; IEA
- WDR1 (WD repeat domain 1): involved in, IEA
- CARD9 (caspase recruitment domain family member 9): involved in, IMP PMID:26679537; IEA
- ADAM17 (ADAM metallopeptidase domain 17): involved in, IC PMID:16034137
- IL6R (interleukin 6 receptor): involved in, TAS PMID:16034137
- KMT2E (lysine methyltransferase 2E (inactive)): involved in, ISS; IEA
- FCAR (Fc alpha receptor): involved in, IDA PMID:25339672
- PLA2G1B (phospholipase A2 group IB): involved in, ISS PMID:16005851

Further genes annotated to more specific terms (13):
- ARG1 (arginase 1)
- STXBP3 (syntaxin binding protein 3)
- ELANE (elastase, neutrophil expressed)
- ANXA3 (annexin A3)
- PCYOX1L (prenylcysteine oxidase 1 like)
- STXBP2 (syntaxin binding protein 2)
- F2 (coagulation factor II, thrombin)
- VAMP7 (vesicle associated membrane protein 7)
- TREM1 (triggering receptor expressed on myeloid cells 1)
- CTSG (cathepsin G)
- AZU1 (azurocidin 1)
- DAO (D-amino acid oxidase)
- MPO (myeloperoxidase)

GO term: neutrophil mediated immunity
Any process involved in the carrying out of an immune response by a neutrophil.
Identifier: GO:0002446
Parent terms: is a myeloid leukocyte mediated immunity
Child terms with annotated genes: neutrophil degranulation (4); neutrophil mediated cytotoxicity (9)
